# interneuron axon guidance

Organism: Danio rerio
Source: ZFIN single-gene phenotypes, by affected structure or process
Aspect: biological process

The process in which the migration of an axon growth cone of an interneuron is directed to a specific target site in response to a combination of attractive and repulsive cues. An interneuron is any neuron which is not motor or sensory. Interneurons may also refer to neurons whose axons remain within a particular brain region, as contrasted with projection neurons which have axons projecting to other brain regions.

Genes whose perturbation gives this phenotype (1):
- fbxo5 (F-box protein 5): (disrupted) fbxo5<x1/x1> ZDB-PUB-130514-1

Identifier: GO:0097376
Parent terms: is a axon guidance
